Structure: ventromedial thalamic nucleus
Species: Danio rerio
Database: Alliance of Genome Resources curated wild-type expression
Identifier: ZFA:0000459
Parent terms: is a ventral thalamus nucleus; part of ventral thalamus
Aspect: zebrafish anatomy

Genes expressed here (50):
- cadm2b (cell adhesion molecule 2b): (Adult, RNA in situ) PMID:18095341
- gdnfa (glial cell derived neurotrophic factor a): (Adult, immunohistochemistry) PMID:18072082; (Adult, RNA in situ) PMID:18072082
- cadm2a (cell adhesion molecule 2a): (Adult, RNA in situ) PMID:18095341
- id4 (inhibitor of DNA binding 4): (Adult, RNA in situ) PMID:26107416
- cadm1b (cell adhesion molecule 1b): (Adult, RNA in situ) PMID:18095341
- cyp17a2 (cytochrome P450, family 17, subfamily A, polypeptide 2): (Adult, RNA in situ) PMID:29486070
- cyp19a1b (cytochrome P450 family 19 subfamily A member 1b): (Juvenile:Days 45-89, immunohistochemistry) PMID:17937394; (Juvenile:Days 30-44, immunohistochemistry) PMID:17937394; 1 more
- zbtb18 (zinc finger and BTB domain containing 18): (Adult, RNA in situ) PMID:26107416
- adipor1a (adiponectin receptor 1a): (Adult, RNA in situ) PMID:30843204
- septin5a (septin 5a): (Adult, RNA in situ) PMID:28261064
- id2b (inhibitor of DNA binding 2b): (Adult, RNA in situ) PMID:26107416
- cyp11a1.1 (cytochrome P450 family 11 subfamily A member 1, tandem duplicate 1): (Adult, RNA in situ) PMID:29486070
- kiss1ra (KISS1 receptor a): (Adult, immunohistochemistry) PMID:31471710
- cyp21a2 (cytochrome P450 family 21 subfamily A member 2): (Adult, RNA in situ) PMID:29486070
- pcdh17 (protocadherin 17): (Adult, RNA in situ) PMID:25612302
- pmch (pro-melanin-concentrating hormone): (Adult, immunohistochemistry) PMID:19827161
- anos1b (anosmin 1b): (Adult, RNA in situ) PMID:22472058
- septin3 (septin 3): (Adult, RNA in situ) PMID:28261064
- cyp11c1 (cytochrome P450, family 11, subfamily C, polypeptide 1): (Adult, RNA in situ) PMID:29486070
- anos1a (anosmin 1a): (Adult, RNA in situ) PMID:22472058
- hsd3b1 (hydroxy-delta-5-steroid dehydrogenase, 3 beta- and steroid delta-isomerase 1): (Adult, RNA in situ) PMID:29486070
- slco1c1 (solute carrier organic anion transporter family, member 1C1): (Adult, RNA in situ) PMID:31797746
- pcdh19 (protocadherin 19): (Adult, RNA in situ) PMID:25612302
- ucp2 (uncoupling protein 2): (Adult, RNA in situ) PMID:21464954
- cdh6 (cadherin 6): (Adult, RNA in situ) PMID:25612302
- adipor2 (adiponectin receptor 2): (Adult, RNA in situ) PMID:30843204
- septin5b (septin 5b): (Adult, RNA in situ) PMID:28261064
- adipor1b (adiponectin receptor 1b): (Adult, RNA in situ) PMID:30843204
- id2a (inhibitor of DNA binding 2a): (Adult, RNA in situ) PMID:26107416
- mir92b (microRNA 92b): (Adult, RNA in situ) PMID:17711588
- septin8a (septin 8a): (Adult, RNA in situ) PMID:28414113
- cyp11a1.2 (cytochrome P450 family 11 subfamily A member 1, tandem duplicate 2): (Adult, RNA in situ) PMID:29486070
- slc25a27 (solute carrier family 25 member 27): (Adult, RNA in situ) PMID:21464954
- gad1b (glutamate decarboxylase 1b): (Adult, RNA in situ) PMID:19673006
- hrh3 (histamine receptor H3): (Adult, RNA in situ) PMID:32743878
- crhb (corticotropin releasing hormone b): (Adult, RNA in situ) PMID:17436299
- cadm3 (cell adhesion molecule 3): (Adult, RNA in situ) PMID:18095341
- slc25a14 (solute carrier family 25 member 14): (Adult, RNA in situ) PMID:21464954
- fdx1b (ferredoxin 1b): (Adult, RNA in situ) PMID:29486070
- cadm1a (cell adhesion molecule 1a): (Adult, RNA in situ) PMID:18095341
- fdx1 (ferredoxin 1): (Adult, RNA in situ) PMID:29486070
- id3 (inhibitor of DNA binding 3): (Adult, RNA in situ) PMID:26107416
- rbfox1 (RNA binding fox-1 homolog 1): (Adult, RNA in situ) PMID:38374212
- slc6a3 (solute carrier family 6 member 3): (Juvenile:Days 30-44, RNA in situ) PMID:20017209
- ucp1 (uncoupling protein 1): (Adult, RNA in situ) PMID:21464954
- hsd3b2 (hydroxy-delta-5-steroid dehydrogenase, 3 beta- and steroid delta-isomerase 2): (Adult, RNA in situ) PMID:29486070
- ucp3 (uncoupling protein 3): (Adult, RNA in situ) PMID:21464954
- mir34b (microRNA 34b): (Adult, RNA in situ) PMID:17711588
- cyp17a1 (cytochrome P450 family 17 subfamily A member 1): (Adult, RNA in situ) PMID:29486070
- septin8b (septin 8b): (Adult, RNA in situ) PMID:28414113
